Gene list: Metabolism of water-soluble vitamins and cofactors
Species: Homo sapiens
Database: Harmonizome dataset Reactome Pathways 2014
Link: http://www.reactome.org/PathwayBrowser/#/R-HSA-196849
Set type: pathway

Genes (87):
AASDHPPT, ABCC1, ABCD4, ACACA, ACACB, ACP5, AMN, AOX1, BTD, CBLIF, CD320, COASY, CTRB1, CTRB2, CUBN, CYB5A, CYB5R3, CYP8B1, DHFR, DHFR2, ENPP1, FASN, FLAD1, FPGS, GPHN,
GSTO1, GSTO2, HLCS, LMBRD1, MCCC1, MCCC2, MMAA, MMAB, MMACHC, MMADHC, MMUT, MOCOS, MOCS1, MOCS2, MOCS3, MTHFD1, MTHFR, MTR, MTRR, NADK, NADSYN1, NAMPT, NAPRT, NFS1, NMNAT1,
NMNAT2, NMNAT3, PANK1, PANK2, PANK3, PANK4, PC, PCCA, PCCB, PDXK, PDZD11, PNPO, PPCDC, PPCS, PRSS1, PRSS3, PTGIS, PTGS2, QPRT, RFK, SHMT1, SLC19A1, SLC19A2, SLC19A3, SLC23A1,
SLC23A2, SLC25A16, SLC25A32, SLC2A1, SLC2A3, SLC46A1, SLC52A3, SLC5A6, TCN1, TCN2, THTPA, TPK1
